N-methylbenztropine
Homo sapiens, DSigDB

Evidence: text mining of abstracts

Genes named with it (1):
- SLC6A3 (solute carrier family 6 member 3): PMID 24675149, 23612854, 23385166, 21129986, 20735880, 21088247
